GO term: mitochondrial tyrosyl-tRNA aminoacylation
Species: Gallus gallus
Database: Gene Ontology annotations
Description: The process of coupling tyrosine to tyrosyl-tRNA in a mitochondrion, catalyzed by tyrosyl-tRNA synthetase. In tRNA aminoacylation, the amino acid is first activated by linkage to AMP and then transferred to either the 2'- or the 3'-hydroxyl group of the 3'-adenosine residue of the tRNA.
Identifier: GO:0070184
Parent terms: is a tyrosyl-tRNA aminoacylation; is a tRNA aminoacylation for mitochondrial protein translation
Aspect: biological process
Evidence codes: IBA biological aspect of ancestor; IEA electronic annotation

Genes annotated directly (1):
- YARS2 (tyrosyl-tRNA synthetase 2): involved in, IBA; IEA
